# Aef1 (Adult enhancer factor 1)

Organism: Drosophila melanogaster
Source: TransmiR v3, ChIP-seq

Level 1: binding at a predicted promoter (80):
- dme-bantam
- dme-mir-1003
- dme-mir-1005
- dme-mir-1012
- dme-mir-1013
- dme-mir-11
- dme-mir-12
- dme-mir-14
- dme-mir-184
- dme-mir-190
- dme-mir-2281
- dme-mir-2282
- dme-mir-2489
- dme-mir-2493
- dme-mir-2495
- dme-mir-2498
- dme-mir-2500
- dme-mir-252
- dme-mir-275
- dme-mir-276a
- dme-mir-277
- dme-mir-278
- dme-mir-279
- dme-mir-282
- dme-mir-283
- dme-mir-284
- dme-mir-2a-1
- dme-mir-2a-2
- dme-mir-2b-1
- dme-mir-2b-2
- dme-mir-304
- dme-mir-305
- dme-mir-307a
- dme-mir-308
- dme-mir-310
- dme-mir-311
- dme-mir-312
- dme-mir-313
- dme-mir-317
- dme-mir-33
- dme-mir-34
- dme-mir-3642
- dme-mir-4913
- dme-mir-4914
- dme-mir-4943
- dme-mir-4944
- dme-mir-4949
- dme-mir-4951
- dme-mir-4953
- dme-mir-4955
- dme-mir-4956
- dme-mir-4958
- dme-mir-4962
- dme-mir-4964
- dme-mir-4965
- dme-mir-4967
- dme-mir-4968
- dme-mir-4972
- dme-mir-4978
- dme-mir-4980
- dme-mir-4984
- dme-mir-4985
- dme-mir-7
- dme-mir-8
- dme-mir-92a
- dme-mir-92b
- dme-mir-9371
- dme-mir-9373
- dme-mir-9374
- dme-mir-9382
- dme-mir-9384
- dme-mir-9388
- dme-mir-967
- dme-mir-986
- dme-mir-991
- dme-mir-992
- dme-mir-996
- dme-mir-998
- dme-mir-iab-4
- dme-mir-iab-8
